Organism: Homo sapiens
Source: miEAA, miRPathDB GO Biological process mature

microRNAs (1):
hsa-miR-21-5p

microRNA set: positive regulation of dendrite morphogenesis
